Set: Dystonia 17
Species: Homo sapiens
Database: Enrichr library Rare Diseases GeneRIF ARCHS4 Predictions
Set type: genes associated with a disease
Resource: https://www.ncbi.nlm.nih.gov/gene/about-generif

Genes (200):
ASPNAT, SYNGR1, CA11, BSN, RIMS3, SV2B, BCL2L2, DNM1, CABP1, SNAP91, APBB1, IGSF8, NRXN2, CNTNAP1, ATP2B3, PREPL, CALY, FBXO2, ANKRD24, MAP3K10, DLG4, CRTC1, AGAP3, JPH3, SYN1,
AGAP2, DLGAP1, LYNX1, CALM3, GABRA1, MAPK8IP2, PPP2R2C, ATP1A3, HAPLN4, CAMK2B, PNMA8B, ADGRL1, FAM131B, APLP1, AIFM3, UNC13A, PACSIN1, CAMK2A, DDN, HCN2, CEND1, GABRD, MAPRE3, CPNE6, KCNC3,
KCNJ4, SEZ6L2, QDPR, CAMKK2, SLC1A2, VSNL1, RAPGEF4, MAP1A, KNDC1, CPLX2, PIP5K1C, SPRYD3, CLIP3, FBXL16, NRGN, YWHAH, IQSEC3, TEF, GRIN2C, ADORA1, MBP, PHYHIP, KIAA0513, KCNT1, KIF1A,
SYP, KCNS1, EPB41L1, CHN1, STX1A, FAIM2, ATP2B2, SCAMP5, TPPP, GDI1, LMTK3, DIRAS2, LGI3, TMEM151B, RP5-1187M17.10, SERPINI1, PITPNM3, PKD1, CDK5R2, SEPTIN4, SNPH, GAS7, CAMK2N1, PDZD4, SCN2B,
CHD5, IQSEC2, B3GAT1, KCNH3, MAPK8IP1, IDS, PSD, SCN1B, OLFM1, KIF5A, FBXO41, DNAJB2, NCDN, CALM1, KCNQ2, PPFIA4, NDRG2, SYN2, SEPTIN5, SLC6A17, SULT4A1, PLEKHB1, PRKAR1B, SNCB, SLC6A1,
WBP2, NDRG4, RPH3A, PAQR6, ARHGEF25, BRSK1, RAB6B, RAP1GAP, CCK, SRCIN1, SYT1, ATP6V0A1, RAB3A, SV2A, GPRC5B, GRIN1, MTSS2, RASGRF1, CPLX1, ADGRB2, OGDHL, SNAP25, KLC2, ASPHD1, GNAO1,
B4GAT1, SYT7, PTGDS, NPTX1, STXBP1, DIRAS1, SLC12A5, SLC6A7, NAPB, CHRM1, SPTBN4, PHF24, CADM3, PPFIA3, KCNJ9, PRRT1, TOLLIP, NGEF, TOM1L2, UNC5A, NPTXR, MTURN, ADAM11, FAM163B, PRKCZ,
AK5, HPCAL4, TMEM59L, GABBR1, DNAJC6, NCS1, ABCA2, STX1B, SLC8A2, YWHAG, THRA, SLC25A23, CLSTN3, HPCA, KCNC1, ATP6V0E2, SLC17A7, VAMP2, TSPAN7, CASKIN1, KCNA2, RUNDC3A, SLC22A17, TMEM151A, TUBB4A
